heart induction
Homo sapiens, Harmonizome dataset GO Biological Process Annotations 2025

Link: http://amigo.geneontology.org/amigo/term/GO:0003129
Set type: biological process
Association: gene-biological process associations from curated gene annotations
Measurement: association by literature curation

Genes (8):
- BMP2 (bone morphogenetic protein 2)
- DKK1 (dickkopf Wnt signaling pathway inhibitor 1)
- MESP1 (mesoderm posterior bHLH transcription factor 1)
- GATA5 (GATA binding protein 5)
- ROBO2 (roundabout guidance receptor 2)
- BMP4 (bone morphogenetic protein 4)
- ROBO1 (roundabout guidance receptor 1)
- POU5F1 (POU class 5 homeobox 1)
